GOBP_3_UTR_MEDIATED_MRNA_STABILIZATION
Mus musculus, MSigDB 2026.2.Mm, GO biological process

3'-UTR-mediated mRNA stabilization

Exact source: GO:0070935

Members (27):
Adarb2, Angel2, Arid5a, Boll, Dazl, Elavl1, Elavl4, Hnrnpa0, Jak2, L1td1, Larp4b, Mapkapk2, Mettl16, Mir466l, Myd88, Nicol1, Qki, Rbm10, Rbm24, Rbm38, Rbm47, Stat3, Tardbp, Tent4a, Tent4b,
Tirap, Zfp36
